Organism: Arabidopsis thaliana
Source: Gene Ontology annotations
Aspect: cellular component
Evidence codes: HDA high-throughput direct assay; IBA biological aspect of ancestor; IDA direct assay

Genes annotated directly (41):
- AT1G76270 (O-fucosyltransferase family protein): located in, HDA PMID:31266899
- GAUT11 (galacturonosyltransferase 11): located in, HDA PMID:31266899
- AT3G28480 (Oxoglutarate/iron-dependent oxygenase): is active in, IBA | located in, HDA PMID:31266899
- AT1G20270 (2-oxoglutarate (2OG) and Fe(II)-dependent oxygenase superfamily protein): is active in, IBA | located in, HDA PMID:31266899
- AT1G77370 (Glutaredoxin family protein): located in, HDA PMID:31266899
- AT1G62330 (O-fucosyltransferase family protein): located in, HDA PMID:31266899
- AT1G53710 (Calcineurin-like metallo-phosphoesterase superfamily protein): located in, HDA PMID:31266899
- QSOX1 (quiescin-sulfhydryl oxidase 1): located in, HDA PMID:31266899
- AT5G14430 (S-adenosyl-L-methionine-dependent methyltransferases superfamily protein): located in, HDA PMID:31266899
- MNS1 (alpha-mannosidase 1): located in, HDA PMID:31266899
- AT2G40280 (S-adenosyl-L-methionine-dependent methyltransferases superfamily protein): located in, HDA PMID:31266899
- DEX1 (defective in exine formation protein (DEX1)): located in, HDA PMID:31266899
- AT5G18900 (2-oxoglutarate (2OG) and Fe(II)-dependent oxygenase superfamily protein): is active in, IBA | located in, HDA PMID:31266899
- AT4G01210 (glycosyl transferase family 1 protein): located in, HDA PMID:31266899
- MNS2 (alpha-mannosidase 2): located in, HDA PMID:31266899
- AT-P4H-1 (P4H isoform 1): is active in, IBA | located in, HDA PMID:31266899; IDA PMID:31266899
- AT1G29310 (SecY protein transport family protein): located in, HDA PMID:31266899
- P4H5 (2-oxoglutarate (2OG) and Fe(II)-dependent oxygenase superfamily protein): is active in, IBA | located in, HDA PMID:31266899
- VSR3 (vacuolar sorting receptor 3): located in, HDA PMID:31266899
- AT5G65470 (O-fucosyltransferase family protein): located in, HDA PMID:31266899
- LCV1 (uncharacterized protein): located in, HDA PMID:31266899
- NPC1 (non-specific phospholipase C1): located in, HDA PMID:31266899
- CYP71A25 (cytochrome P450, family 71, subfamily A, polypeptide 25): located in, HDA PMID:31266899
- PMP (putative type 1 membrane protein): located in, HDA PMID:31266899
- AT4G24530 (O-fucosyltransferase family protein): located in, HDA PMID:31266899
- AT1G52420 (UDP-Glycosyltransferase superfamily protein): located in, HDA PMID:31266899
- GAUT10 (galacturonosyltransferase 10): located in, HDA PMID:31266899; IDA PMID:31266899
- AT1G65820 (microsomal glutathione s-transferase): located in, HDA PMID:31266899
- AT5G06660 (transmembrane/coiled-coil protein (Protein of unknown function DUF106, transmembrane)): located in, HDA PMID:31266899
- TMN1 (transmembrane nine 1): located in, HDA PMID:31266899
- AT2G01070 (Lung seven transmembrane receptor family protein): located in, HDA PMID:31266899
- AT1G29060 (Target SNARE coiled-coil domain protein): located in, HDA PMID:31266899
- AT1G05720 (selenoprotein family protein): located in, HDA PMID:31266899
- GAUT4 (galacturonosyltransferase 4): located in, HDA PMID:31266899
- AT2G47320 (Cyclophilin-like peptidyl-prolyl cis-trans isomerase family protein): located in, HDA PMID:31266899
- AT5G04480 (UDP-Glycosyltransferase superfamily protein): located in, HDA PMID:31266899
- P4H2 (P4H isoform 2): is active in, IBA | located in, HDA PMID:31266899
- GMII: located in, HDA PMID:31266899
- AT5G27330 (Prefoldin chaperone subunit family protein): located in, HDA PMID:31266899
- VP2 (vacuolar H+-pyrophosphatase 2): located in, HDA PMID:31266899
- AT5G66060 (2-oxoglutarate (2OG) and Fe(II)-dependent oxygenase superfamily protein): is active in, IBA | located in, HDA PMID:31266899

Genes annotated directly: is active in, IBA (4):
AT4G35810, AT4G35820, AT4G25600, AT3G28490

GO term: Golgi cis cisterna
The Golgi cisterna closest to the endoplasmic reticulum; the first processing compartment through which proteins pass after export from the ER.
Identifier: GO:0000137
Synonyms: Golgi apparatus cis cisterna
Parent terms: is a Golgi cisterna
